Organism: Rattus norvegicus
Source: Alliance of Genome Resources disease annotations
Evidence codes: IEA electronic annotation

Associated genes (2):
- Oas2 (2'-5' oligoadenylate synthetase 2): implicated via orthology, IEA based on OAS2 (Hsa)
- Copa (coat protein complex I subunit alpha): implicated via orthology, IEA based on COPA (Hsa), Copa (Mmu)

Disease: autoimmune interstitial lung, joint, and kidney disease
An autoimmune disease that is characterized by interstitial lung disease, inflammatory arthritis, and immune complex-mediated renal disease and that has material basis in heterozygous mutation in the COPA gene on chromosome 1q23.
Identifier: DOID:0081242
Synonyms: AILJK; autoimmune interstitial lung disease-arthritis syndrome; autoinflammation and autoimmunity, systemic with immune dysregulation; COPA-RELATED CONDITION; COPA syndrome
Parent terms: is a autosomal dominant disease; is a interstitial lung disease; is a autoimmune disease; is a kidney disease; is a primary immunodeficiency disease; is a arthritis
